# Rofecoxib Action Pathway

Organism: Homo sapiens
Source: SMPDB, Enrichment Map gene sets

Genes (29):
- ALOX12B (arachidonate 12-lipoxygenase, 12R type)
- LTC4S (leukotriene C4 synthase)
- PTGIS (prostaglandin I2 synthase)
- PTGDS (prostaglandin D2 synthase)
- CYP2C8 (cytochrome P450 family 2 subfamily C member 8)
- CYP2U1 (cytochrome P450 family 2 subfamily U member 1)
- PTGS1 (prostaglandin-endoperoxide synthase 1)
- CYP2B6 (cytochrome P450 family 2 subfamily B member 6)
- CYP2E1 (cytochrome P450 family 2 subfamily E member 1)
- CYP4F2 (cytochrome P450 family 4 subfamily F member 2)
- PTGS2 (prostaglandin-endoperoxide synthase 2)
- LTA4H (leukotriene A4 hydrolase)
- CBR1 (carbonyl reductase 1)
- TBXAS1 (thromboxane A synthase 1)
- PRXL2B (peroxiredoxin like 2B)
- EPHX2 (epoxide hydrolase 2)
- ALOX5 (arachidonate 5-lipoxygenase)
- GPX1 (glutathione peroxidase 1)
- CYP4F3 (cytochrome P450 family 4 subfamily F member 3)
- AKR1C3 (aldo-keto reductase family 1 member C3)
- GGT1 (gamma-glutamyltransferase 1)
- CYP4A11 (cytochrome P450 family 4 subfamily A member 11)
- ALOX12 (arachidonate 12-lipoxygenase, 12S type)
- CYP4F8 (cytochrome P450 family 4 subfamily F member 8)
- CYP2J2 (cytochrome P450 family 2 subfamily J member 2)
- ALOX15 (arachidonate 15-lipoxygenase)
- PTGES (prostaglandin E synthase)
- PLA2G4B (phospholipase A2 group IVB)
- ALOX15B (arachidonate 15-lipoxygenase type B)

Identifier: SMP0000087
